Organism: Danio rerio
Source: Alliance of Genome Resources disease annotations
Evidence codes: IEA electronic annotation

Associated genes (1):
- ercc1 (ERCC excision repair 1, endonuclease non-catalytic subunit): implicated via orthology, IEA based on ERCC1 (Hsa)

Disease: cerebrooculofacioskeletal syndrome 4
A cerebrooculofacioskeletal syndrome that has material basis in homozygous or compound heterozygous mutation in the ERCC1 gene on chromosome 19q13.
Identifier: DOID:0080914
Synonyms: COFS4; ERCC1-related condition; ERCC1-RELATED DISORDERS
Parent terms: is a cerebrooculofacioskeletal syndrome; is a arthrogryposis multiplex congenita; is a intellectual disability; is a cataract; is a Craniofacial Abnormalities
